# Adiponectin Measurement

Organism: Homo sapiens
Source: DisGeNET, all sources
Class: Laboratory Procedure

Score 0.1 to 0.3 (25):
CDH13, EIF4A2, PEPD, ST6GAL1, TIMP2, ADIPOQ, FAM107A, FSTL4, ANKRD28, ATP6V0A2, GNL3, ARL15, MARCHF1, PBRM1, NCOA5, CMIP, AOPEP, RFLNA, ZNF664, ST6GALNAC3, CEP295NL, ADIPOQ-AS1, LINC01153, LINC02043, LINC02505

UMLS: C2700366
